Phenotype: retina cone cell degeneration
Species: Mus musculus
Database: Mouse Genome Informatics, Mammalian Phenotype annotations of single-gene genotypes
Description: a retrogressive impairment of function or destruction of one of the photoreceptor cell types in the retina, in which the photopigment is in invaginations of the cell membrane of the outer segment
Identifier: MP:0008444
Synonyms: retinal cone cell degeneration
Parent terms: is a abnormal retina cone cell morphology; is a retina photoreceptor degeneration

Genes whose perturbation gives this phenotype (38):
- Yap1 (yes-associated protein 1): Yap1<tm1.1Hmc>/Yap1<+> PMID:32801350
- Spata7 (spermatogenesis associated 7): Spata7<tm1Mrd>/Spata7<tm1Mrd> PMID:25398945
- Arl2bp (ADP-ribosylation factor-like 2 binding protein): Arl2bp<em1Visu>/Arl2bp<em1Visu> PMID:29718757
- Nrl (neural retina leucine zipper gene): Nrl<tm1Asw>/Nrl<tm1Asw> PMID:26247368
- Gucy2e (guanylate cyclase 2e): Gucy2e<tm1Gar>/Gucy2e<tm1Gar> PMID:10407028; Gucy2e<cpfl9>/Gucy2e<cpfl9>
- Cx3cr1 (C-X3-C motif chemokine receptor 1): Cx3cr1<tm1Litt>/Cx3cr1<tm1Litt> PMID:29669747
- Sdccag8 (serologically defined colon cancer antigen 8): Sdccag8<em1Lji>/Sdccag8<em1Lji> PMID:35503560
- rd22: rd22/rd22
- Lztfl1 (leucine zipper transcription factor-like 1): Lztfl1<tm1e(KOMP)Wtsi>/Lztfl1<tm1e(KOMP)Wtsi> PMID:26216965
- Rab28 (RAB28, member RAS oncogene family): Rab28<tm1d(EUCOMM)Hmgu>/Rab28<tm1d(EUCOMM)Hmgu> PMID:30228185; Rab28<tm1d(EUCOMM)Wtsi>/Rab28<tm1d(EUCOMM)Wtsi> PMID:30228185
- C1qtnf5 (C1q and tumor necrosis factor related protein 5): C1qtnf5<tm1.1Itl>/C1qtnf5<+> PMID:21349921
- Rpgr (retinitis pigmentosa GTPase regulator): Rpgr<tm1Tili>/Rpgr<tm1Tili> PMID:12651948
- Stra6 (stimulated by retinoic acid gene 6): Stra6<tm1.1Jvli>/Stra6<tm1.1Jvli> PMID:24852372
- Ush2a (usherin): Ush2a<tm1Tili>/Ush2a<tm1Tili> PMID:17360538
- Cnga3 (cyclic nucleotide gated channel alpha 3): Cnga3<cpfl5>/Cnga3<cpfl5> PMID:22509403
- Impg2 (interphotoreceptor matrix proteoglycan 2): Impg2<em1Xjz>/Impg2<em1Xjz> PMID:32242237; Impg2<em2Xjz>/Impg2<em2Xjz> PMID:32242237
- Pex1 (peroxisomal biogenesis factor 1): Pex1<tm1.1Sjms>/Pex1<tm1.1Sjms> PMID:24503136
- Pcare (photoreceptor cilium actin regulator): Pcare<tm1Kpal>/Pcare<tm1Kpal> PMID:25616964
- Cep290 (centrosomal protein 290): Cep290<rd16>/Cep290<rd16> PMID:21245082
- Lrat (lecithin-retinol acyltransferase (phosphatidylcholine-retinol-O-acyltransferase)): Lrat<tm1Kpal>/Lrat<tm1Kpal> PMID:18296659
- Cngb3 (cyclic nucleotide gated channel beta 3): Cngb3<tm1Dgen>/Cngb3<tm1Dgen> PMID:19767295; Cngb3<cpfl10>/Cngb3<cpfl10> PMID:30592498
- Ccdc66 (coiled-coil domain containing 66): Ccdc66<Gt(E021F10)Wrst>/Ccdc66<Gt(E021F10)Wrst> PMID:21680557
- Dram2 (DNA-damage regulated autophagy modulator 2): Dram2<em1Jean>/Dram2<em1Jean> PMID:37691820
- rd26: rd26/rd26
- Gnat2 (G protein subunit alpha transducin 2): Gnat2<m1Erica>/Gnat2<m1Erica> PMID:23580486
- Cerkl (ceramide kinase-like): Cerkl<em1Gmar>/Cerkl<tm1.1Geno> PMID:32658961
- Elovl4 (ELOVL fatty acid elongase 4): Elovl4<tm1Rayy>/Elovl4<+> PMID:17003453
- Rp1 (retinitis pigmentosa 1 (human)): Rp1<tm1Jnz>/Rp1<tm1Jnz> PMID:11960024
- Ctnna1 (catenin alpha 1): Ctnna1<Tvrm5>/Ctnna1<Tvrm5> PMID:26691986
- Fam151b (family with sequence similarity 151, member B): Fam151b<tm1b(EUCOMM)Hmgu>/Fam151b<tm1b(EUCOMM)Hmgu> PMID:31949211
- Lpcat1 (lysophosphatidylcholine acyltransferase 1): Lpcat1<rd11>/Lpcat1<rd11> PMID:20713727; Lpcat1<rd11-2J>/Lpcat1<rd11-2J> PMID:20713727
- Cacna1f (calcium channel, voltage-dependent, alpha 1F subunit): Cacna1f<tm1.1Sdie>/Cacna1f<tm1.1Sdie> PMID:24163243; Cacna1f<tm1.1Sdie>/Y PMID:24163243; Cacna1f<tm1.1Sdie>/Cacna1f<+> PMID:24163243; 2 more
- rd21: rd21/rd21
- Rpe65 (retinal pigment epithelium 65): Rpe65<tm1Tmr>/Rpe65<tm1Tmr> PMID:18296659
- Cnga1 (cyclic nucleotide gated channel alpha 1): Cnga1<m1Mhda>/Cnga1<m1Mhda> PMID:36115851
- Pde6c (phosphodiesterase 6C, cGMP specific, cone, alpha prime): Pde6c<cpfl1>/Pde6c<cpfl1> PMID:11853768; Pde6c<cpfl1>/Pde6c<cpfl1> PMID:19887631
- Asrgl1 (asparaginase like 1): Asrgl1<em1Xjz>/Asrgl1<em1Xjz> PMID:35118070
- Gpr75 (G protein-coupled receptor 75): Gpr75<tm1(KOMP)Vlcg>/Gpr75<tm1(KOMP)Vlcg> PMID:37840219
